Gene set: hydrolase activity, acting on acid anhydrides
Species: Homo sapiens
Database: Harmonizome dataset GO Molecular Function Annotations 2015
Description: Catalysis of the hydrolysis of any acid anhydride. (Gene Ontology, GO_0016817)
Link: http://amigo.geneontology.org/amigo/term/GO:0016817
Set type: molecular function

Genes (784):
ABCA1, ABCA10, ABCA12, ABCA13, ABCA2, ABCA3, ABCA4, ABCA5, ABCA6, ABCA7, ABCA8, ABCA9, ABCB1, ABCB10, ABCB11, ABCB4, ABCB5, ABCB6, ABCB7, ABCB8, ABCB9, ABCC1, ABCC10, ABCC11, ABCC12,
ABCC2, ABCC3, ABCC4, ABCC5, ABCC6, ABCC8, ABCC9, ABCD1, ABCD2, ABCD3, ABCD4, ABCE1, ABCF1, ABCF2, ABCF3, ABCG1, ABCG2, ABCG4, ABCG5, ABCG8, ACIN1, ACTC1, ACYP1, ACYP2, ADPRM,
ADSS1, AGAP3, AK6, ALPL, ANXA1, APPBP2, ARF1, ARF3, ARF4, ARF5, ARF6, ARFRP1, ARHGAP5, ARHGDIB, ARL1, ARL2, ARL3, ARL4C, ARL4D, ARL8A, ARL8B, ASCC3, ATAD1, ATAD2, ATAD2B,
ATF7IP, ATL1, ATL2, ATL3, ATP10A, ATP10B, ATP10D, ATP11A, ATP11B, ATP11C, ATP12A, ATP13A1, ATP13A2, ATP13A3, ATP13A4, ATP13A5, ATP1A1, ATP1A2, ATP1A3, ATP1A4, ATP1B1, ATP1B2, ATP1B3, ATP2A1, ATP2A2,
ATP2A3, ATP2B1, ATP2B2, ATP2B3, ATP2B4, ATP2C1, ATP2C2, ATP4A, ATP4B, ATP5F1A, ATP5F1B, ATP5F1C, ATP5F1D, ATP5F1E, ATP5ME, ATP5MF, ATP5MG, ATP5PB, ATP5PD, ATP5PF, ATP5PO, ATP6AP1, ATP6AP1L, ATP6V0A1, ATP6V0A2,
ATP6V0A4, ATP6V0C, ATP6V0D1, ATP6V0E1, ATP6V0E2, ATP6V1A, ATP6V1B1, ATP6V1B2, ATP6V1C1, ATP6V1C2, ATP6V1D, ATP6V1E1, ATP6V1E2, ATP6V1F, ATP6V1G1, ATP6V1G2, ATP6V1G3, ATP6V1H, ATP7A, ATP7B, ATP8A1, ATP8A2, ATP8B1, ATP8B2, ATP8B3,
ATP8B4, ATP9A, ATP9B, ATRX, BBS4, BLM, BPTF, BRIP1, BTAF1, CANT1, CARNS1, CCNH, CCT8, CDC42, CDC45, CDK7, CENPE, CFTR, CGN, CGNL1, CHD1, CHD1L, CHD2, CHD3, CHD4,
CHD5, CHD6, CHD7, CHD8, CHD9, CILP, CILP2, CLPX, CLU, CRBN, DCP2, DCPS, DCTN1, DCTN2, DCTPP1, DDX1, DDX10, DDX11, DDX17, DDX18, DDX19A, DDX19B, DDX20, DDX21, DDX23,
DDX24, DDX25, DDX27, DDX28, DDX31, DDX39A, DDX39B, DDX3X, DDX3Y, DDX4, DDX41, DDX42, DDX43, DDX46, DDX47, DDX49, DDX5, DDX50, DDX51, DDX52, DDX53, DDX54, DDX55, DDX56, DDX59,
DDX6, DDX60, DDX60L, DHX15, DHX16, DHX29, DHX30, DHX32, DHX33, DHX34, DHX35, DHX36, DHX37, DHX38, DHX40, DHX57, DHX58, DHX8, DHX9, DICER1, DIRAS1, DIRAS3, DMC1, DNA2, DNAH1,
DNAH10, DNAH11, DNAH12, DNAH14, DNAH2, DNAH3, DNAH5, DNAH6, DNAH7, DNAH8, DNAH9, DNAI1, DNAI2, DNAJC27, DNAL4, DNALI1, DNHD1, DNM1, DNM1L, DNM2, DNM3, DOLPP1, DQX1, DSCC1, DUT,
DXO, DYNC1H1, DYNC1I1, DYNC1I2, DYNC1LI1, DYNC1LI2, DYNC2H1, DYNC2LI1, DYNLL1, DYNLL2, DYNLRB1, DYNLRB2, DYNLT1, DYNLT2, DYNLT3, EEF1A1, EEF1A2, EEF2, EEFSEC, EFL1, EFTUD2, EIF2S3, EIF4A1, EIF4A2, EIF4A3,
EIF5, EIF5B, ENPP1, ENPP2, ENPP3, ENPP4, ENTPD1, ENTPD2, ENTPD3, ENTPD4, ENTPD5, ENTPD6, ENTPD8, EP400, ERCC2, ERCC3, ERCC6, ERCC6L, ERCC6L2, ERCC8, FANCM, FBH1, FHIT, FIGN, FIGNL1,
FXYD2, G3BP1, GBP1, GBP2, GBP3, GBP4, GBP5, GBP6, GBP7, GEM, GET3, GFM1, GFM2, GIMAP7, GMPS, GNA11, GNA12, GNA13, GNA14, GNA15, GNAI1, GNAI2, GNAI3, GNAL, GNAO1,
GNAQ, GNAS, GNAT1, GNAT2, GNAT3, GNAZ, GNB1, GNB2, GNB3, GNB5, GNG10, GNG11, GNG3, GNG5, GNG8, GNGT1, GNGT2, GNL1, GNL2, GNL3, GNL3L, GPN1, GSPT1, GSPT2, GTF2F2,
GTF2H1, GTF2H3, GTF2H4, GTPBP1, GTPBP10, GTPBP2, GTPBP3, GTPBP4, GUF1, HBS1L, HELB, HELLS, HELQ, HELZ2, HFM1, HLTF, HSP90AA1, HSPA5, HSPA6, HSPA8, HSPD1, IDE, IFIH1, IFT22, IFT27,
IGHMBP2, INO80, ITPA, KATNA1, KATNAL1, KATNAL2, KATNB1, KIF11, KIF12, KIF13A, KIF13B, KIF14, KIF15, KIF16B, KIF17, KIF18A, KIF18B, KIF19, KIF1A, KIF1B, KIF1C, KIF20A, KIF20B, KIF21A, KIF21B,
KIF22, KIF23, KIF24, KIF25, KIF26A, KIF26B, KIF27, KIF2A, KIF2B, KIF2C, KIF3A, KIF3B, KIF3C, KIF4A, KIF4B, KIF5A, KIF5B, KIF5C, KIF6, KIF7, KIF9, KIFC1, KIFC2, KIFC3, KLC1,
KLC2, KLC3, KLC4, LHPP, LONP1, LONP2, LONRF1, LONRF2, LONRF3, LRRK2, LSG1, MACF1, MCM2, MCM3, MCM4, MCM5, MCM6, MCM7, MCM8, MCM9, MDN1, MFN1, MFN2, MLH1, MLH3,
MNAT1, MOV10, MOV10L1, MRAS, MRE11, MSH2, MSH3, MSH4, MSH5, MSH6, MT-ATP6, MT-ATP8, MTG1, MTG2, MTIF2, MTREX, MX1, MX2, MYH1, MYH10, MYH11, MYH13, MYH14, MYH15, MYH2,
MYH3, MYH4, MYH6, MYH7, MYH7B, MYH8, MYH9, MYL3, MYL6, MYL6B, MYO10, MYO15A, MYO16, MYO18A, MYO18B, MYO19, MYO1A, MYO1B, MYO1C, MYO1D, MYO1E, MYO1F, MYO1G, MYO3A, MYO3B,
MYO5A, MYO5B, MYO5C, MYO6, MYO7A, MYO7B, MYO9A, MYO9B, NAV2, NBN, NKIRAS1, NKIRAS2, NOA1, NSF, NTPCR, NUDT1, NUDT10, NUDT11, NUDT12, NUDT14, NUDT15, NUDT16, NUDT16L1, NUDT18, NUDT2,
NUDT3, NUDT4, NUDT5, NUDT7, NUDT9, OLA1, OPA1, PCYOX1, PEX1, PEX6, PHOSPHO1, PICK1, PIF1, PMS1, PMS2, POLQ, PPA1, PPA2, PRUNE1, PRUNE2, PSMC1, PSMC2, PSMC3, PSMC4, PSMC5,
PSMC6, PSMD6, PTPA, RAB10, RAB11A, RAB11B, RAB12, RAB13, RAB14, RAB15, RAB17, RAB18, RAB19, RAB1A, RAB1B, RAB20, RAB21, RAB22A, RAB23, RAB24, RAB25, RAB26, RAB27A, RAB27B, RAB28,
RAB29, RAB2A, RAB2B, RAB30, RAB31, RAB32, RAB33A, RAB33B, RAB34, RAB35, RAB36, RAB37, RAB38, RAB39A, RAB39B, RAB3A, RAB3B, RAB3C, RAB3D, RAB40A, RAB40AL, RAB40B, RAB40C, RAB41, RAB42,
RAB43, RAB4A, RAB4B, RAB5A, RAB5B, RAB5C, RAB6A, RAB6B, RAB6C, RAB7A, RAB8A, RAB8B, RAB9A, RAB9B, RABL2A, RABL2B, RABL3, RAC1, RAC2, RAC3, RAD50, RAD51, RAD51B, RAD51C, RAD51D,
RAD54B, RAD54L, RAD54L2, RALA, RALB, RALBP1, RAN, RAP1A, RAP1B, RAP1GAP, RAP2A, RASD1, RASD2, RASEF, RASL10A, RBBP4, RECQL, RECQL4, RECQL5, REM2, RERG, RFC1, RFC2, RFC3, RFC4,
RFC5, RHEB, RHOA, RHOB, RHOBTB3, RHOD, RHOF, RHOG, RHOJ, RHOQ, RHOT1, RHOT2, RHOU, RIGI, RIT2, RND1, RND2, RND3, RNF112, RNF213, RNGTT, RRAD, RRAGA, RRAGB, RRAGC,
RRAGD, RRAS, RRAS2, RSF1, RTEL1, RUVBL1, RUVBL2, SAR1B, SEPTIN4, SEPTIN5, SEPTIN9, SETX, SHPRH, SKIC2, SLC25A42, SMARCA1, SMARCA2, SMARCA4, SMARCA5, SMARCAD1, SMARCAL1, SMC1A, SMC3, SNRNP200, SPAST,
SRCAP, SRP54, SRPRA, STARD9, SUPV3L1, SWSAP1, TAP1, TAP2, TAPBP, TBCC, TCIRG1, TDRD12, TDRD9, THTPA, TNNT3, TOP1, TOP1MT, TOP2A, TOP2B, TOR1A, TOR1B, TOR3A, TRIM23, TRPM2, TTF2,
TUBA1A, TUBA1B, TUBA1C, TUBA3E, TUBA4A, TUBAL3, TUBB, TUBB1, TUBB2A, TUBB2B, TUBB3, TUBB4A, TUBB4B, TUBB6, TUBB8, TUBD1, TUBE1, TUBG1, TUBG2, TUFM, TWNK, UPF1, VCP, VPS4A, VPS4B,
VWA8, WRN, WRNIP1, XRCC2, XRCC3, XRCC5, XRCC6, YTHDC2, ZRANB3
